# phosphoribosylaminoimidazolesuccinocarboxamide synthase activity

Organism: Sus scrofa
Source: Gene Ontology annotations
Aspect: molecular function
Evidence codes: IBA biological aspect of ancestor; IEA electronic annotation

Catalysis of the reaction: 5-amino-1-(5-phospho-D-ribosyl)imidazole-4-carboxylate + L-aspartate + ATP = (2S)-2-[5-amino-1-(5-phospho-beta-D-ribosyl)imidazole-4-carboxamido]succinate + ADP + 2 H+ + phosphate.

Genes annotated directly (1):
- PAICS (phosphoribosylaminoimidazole carboxylase and phosphoribosylaminoimidazolesuccinocarboxamide synthase): enables, IEA; IBA

Identifier: GO:0004639
Parent terms: is a acid-amino acid ligase activity
